Gene list: PMC4196925-pone.0109760.s005.xlsx-Supp Table 1 Genes In Immune mo-SP1 Mod SP1
Species: Homo sapiens
Database: Enrichr library Rummagene transcription factors
Study: PMC4196925
Set type: gene sets mined from supplementary tables of open-access papers
Resource: https://rummagene.com/

Genes (101):
- STX3 (syntaxin 3)
- TET2 (tet methylcytosine dioxygenase 2)
- PIP4P2 (phosphatidylinositol-4,5-bisphosphate 4-phosphatase 2)
- ARHGAP27 (Rho GTPase activating protein 27)
- GAB4 (GRB2 associated binding protein family member 4)
- ST8SIA4 (ST8 alpha-N-acetyl-neuraminide alpha-2,8-sialyltransferase 4)
- TLR6 (toll like receptor 6)
- ARHGAP26 (Rho GTPase activating protein 26)
- STAM2 (signal transducing adaptor molecule 2)
- WIPF2 (WAS/WASL interacting protein family member 2)
- ACAP2 (ArfGAP with coiled-coil, ankyrin repeat and PH domains 2)
- MNDA (myeloid cell nuclear differentiation antigen)
- DOCK8 (dedicator of cytokinesis 8)
- LRRK2 (leucine rich repeat kinase 2)
- IRF2 (interferon regulatory factor 2)
- ITM2B (integral membrane protein 2B)
- NABP1 (nucleic acid binding protein 1)
- STAT3 (signal transducer and activator of transcription 3)
- EVI2B (ecotropic viral integration site 2B)
- PAK2 (p21 (RAC1) activated kinase 2)
- CACUL1 (CDK2 associated cullin domain 1)
- DENND3 (DENN domain containing 3)
- P2RY13 (purinergic receptor P2Y13)
- PYHIN1 (pyrin and HIN domain family member 1)
- LYST (lysosomal trafficking regulator)
- GMPR2 (guanosine monophosphate reductase 2)
- CSF2RB (colony stimulating factor 2 receptor subunit beta)
- USP32 (ubiquitin specific peptidase 32)
- TFE3 (transcription factor binding to IGHM enhancer 3)
- NT5C2 (5'-nucleotidase, cytosolic II)
- RNF13 (ring finger protein 13)
- TRIM25 (tripartite motif containing 25)
- USP6 (ubiquitin specific peptidase 6)
- DOCK5 (dedicator of cytokinesis 5)
- RAB21 (RAB21, member RAS oncogene family)
- SIGLEC14 (sialic acid binding Ig like lectin 14)
- NRDC (nardilysin convertase)
- GAB2 (GRB2 associated binding protein 2)
- AP5B1 (adaptor related protein complex 5 subunit beta 1)
- GIT2 (GIT ArfGAP 2)
- CHST15 (carbohydrate sulfotransferase 15)
- ZFYVE16 (zinc finger FYVE-type containing 16)
- MAP3K5 (mitogen-activated protein kinase kinase kinase 5)
- TANK (TRAF family member associated NFKB activator)
- SP1 (Sp1 transcription factor)
- CREB5 (cAMP responsive element binding protein 5)
- PAK1 (p21 (RAC1) activated kinase 1)
- MXD1 (MAX dimerization protein 1)
- MAU2 (MAU2 sister chromatid cohesion factor)
- PTEN (phosphatase and tensin homolog)
- RAB11FIP1 (RAB11 family interacting protein 1)
- UBE2W (ubiquitin conjugating enzyme E2 W)
- SHOC2 (SHOC2 leucine rich repeat scaffold protein)
- COP1 (COP1 E3 ubiquitin ligase)
- TMEM154 (transmembrane protein 154)
- TOX4 (TOX high mobility group box family member 4)
- BEST1 (bestrophin 1)
- FBXL5 (F-box and leucine rich repeat protein 5)
- NCF2 (neutrophil cytosolic factor 2)
- TBC1D1 (TBC1 domain family member 1)
- SIGLEC5 (sialic acid binding Ig like lectin 5)
- USP15 (ubiquitin specific peptidase 15)
- ACTN1 (actinin alpha 1)
- TLE3 (TLE family member 3, transcriptional corepressor)
- CASP4 (caspase 4)
- ALPK1 (alpha kinase 1)
- ANKRD13A (ankyrin repeat domain 13A)
- NUMB (NUMB endocytic adaptor protein)
- WWP2 (WW domain containing E3 ubiquitin protein ligase 2)
- RNF149 (ring finger protein 149)
- DENND5A (DENN domain containing 5A)
- SSH2 (slingshot protein phosphatase 2)
- USP4 (ubiquitin specific peptidase 4)
- FMNL1 (formin like 1)
- STK40 (serine/threonine kinase 40)
- FLI1 (Fli-1 proto-oncogene, ETS transcription factor)
- MEFV (MEFV innate immunity regulator, pyrin)
- RASSF2 (Ras association domain family member 2)
- LYN (LYN proto-oncogene, Src family tyrosine kinase)
- GMIP (GEM interacting protein)
- MARK2 (microtubule affinity regulating kinase 2)
- LAMP2 (lysosome associated membrane protein 2)
- IGSF6 (immunoglobulin superfamily member 6)
- ENTPD1 (ectonucleoside triphosphate diphosphohydrolase 1)
- CASP5 (caspase 5)
- CTBS (chitobiase)
- NADK (NAD kinase)
- ZNF267 (zinc finger protein 267)
- NBR1 (NBR1 autophagy cargo receptor)
- MTMR3 (myotubularin related protein 3)
- SDCBP (syndecan binding protein)
- RBM47 (RNA binding motif protein 47)
- SELL (selectin L)
- STK38L (serine/threonine kinase 38 like)
- CYB5R4 (cytochrome b5 reductase 4)
- RALB (RAS like proto-oncogene B)
- RNF24 (ring finger protein 24)
- PICALM (phosphatidylinositol binding clathrin assembly protein)
- OSBPL11 (oxysterol binding protein like 11)
- ST3GAL2 (ST3 beta-galactoside alpha-2,3-sialyltransferase 2)
- CRK (CRK proto-oncogene, adaptor protein)
